Organism: Homo sapiens
Source: Human Phenotype Ontology gene annotations
Further genes annotated only to more specific terms: 759

Genes with this phenotype in their diseases (15):
- COL1A1 (collagen type I alpha 1 chain): Classical Ehlers-Danlos syndrome (ORPHA:287, occasional)
- CTNS (cystinosin, lysosomal cystine transporter): Juvenile nephropathic cystinosis (ORPHA:411634, very frequent); Infantile nephropathic cystinosis (ORPHA:411629, frequent)
- MAP3K7 (mitogen-activated protein kinase kinase kinase 7): Frontometaphyseal dysplasia (ORPHA:1826, occasional)
- LAMC2 (laminin subunit gamma 2): Severe generalized junctional epidermolysis bullosa (ORPHA:79404, occasional)
- ZNF469 (zinc finger protein 469): brittle cornea syndrome 1 (OMIM:229200)
- LAMB3 (laminin subunit beta 3): Severe generalized junctional epidermolysis bullosa (ORPHA:79404, occasional)
- RAB23 (RAB23, member RAS oncogene family): Carpenter syndrome (ORPHA:65759, frequent)
- TGFBI (transforming growth factor beta induced): Lattice corneal dystrophy type I (ORPHA:98964, very frequent)
- LAMA3 (laminin subunit alpha 3): Severe generalized junctional epidermolysis bullosa (ORPHA:79404, occasional)
- FLNA (filamin A): Frontometaphyseal dysplasia (ORPHA:1826, occasional)
- MEGF8 (multiple EGF like domains 8): Carpenter syndrome (ORPHA:65759, frequent)
- DNAI1 (dynein axonemal intermediate chain 1): primary ciliary dyskinesia 1 (OMIM:244400)
- COL5A1 (collagen type V alpha 1 chain): Classical Ehlers-Danlos syndrome (ORPHA:287, occasional)
- COL5A2 (collagen type V alpha 2 chain): Classical Ehlers-Danlos syndrome (ORPHA:287, occasional)
- PITX2 (paired like homeodomain 2): ring dermoid of cornea (OMIM:180550)

Phenotype: Abnormal cornea morphology
Any abnormality of the cornea, which is the transparent tissue at the front of the eye that covers the iris, pupil, and anterior chamber.
Identifier: HP:0000481
Synonyms: Abnormality of the cornea; Corneal abnormalities; Corneal abnormality
Parent terms: is a Abnormal anterior eye segment morphology
Child terms with annotated genes: Abnormality of corneal size (189); Corneal dystrophy (38); Limbal dermoid (9); Corneal degeneration (1); Corneal opacity (276); Abnormal line of Schwalbe morphology (60); Abnormal corneal thickness (153); Abnormal corneal endothelium morphology (28); Abnormal corneal stroma morphology (103); Abnormal corneal epithelium morphology (137); Corneal neovascularization (27); Abnormal corneal limbus morphology (3); Corneal perforation (14); Abnormality of the curvature of the cornea (379); Cornea verticillata (1); Corneopalpebral synechiae (1)
